Transcription factor: POU4F2 (POU class 4 homeobox 2)
Species: Homo sapiens
Database: ChEA3 tissue library, breast
Content: genes co-expressed with the factor in samples of this tissue

Co-expressed genes (300):
RP3-393P12.1, RP11-561N12.2, RPL23AP35, RP11-548H18.2, ZNF728, RP11-262D11.2, PPEF1, CTC-340A15.1, RPS10P20, IL21R, NOTCH2P1, SSX2B, RBMXP4, RP11-10F11.2, YBX1P6, RP11-288G3.3, TMBIM7P, OR6K1P, IGLVVI-22-1, CCDC136, ZNF92P2, FAR2P3, HMGB1P25, TRIM51DP, RP11-324J13.3,
AC003045.1, GTF2F2P2, TRIM51G, DNAJC5B, WASHC2EP, HNRNPCL1, FNDC8, RP11-474L11.5, COX6B1P5, RPS26P34, RP11-149F8.3, KIAA0513, RPS15AP32, RP11-403N16.5, HLA-DRB7, NDUFB4P2, RP11-849F2.10, RP11-25H11.1, SPATA6, GRAMD4P7, MRPL53P1, RP11-296E7.1, RP11-119H12.3, BRAF, TRGC2,
ELL, FASLG, BCL2, CTD-2501B8.1, AC009065.1, YBX1P10, ATP7A, RP11-296P7.4, BCRP7, ADH7, NLRP11, GAPDHP20, AC007279.2, SERPINI2, ATP5MGP2, RP11-65N13.6, KLF2P4, NMRK1, TRAV6, TTLL13, ARHGAP10, GAPDHP39, RP11-52B19.10, BRAFP1, WBP2NL,
TIAM2, AC007969.5, NXNL2, SGSM1, RP1-59B16.1, TRGV5, YBX1P3, IGLON5, HLA-DPB2, SIGLEC10, RP11-264F23.1, GOLGA2P11, RP11-718B12.1, RPS4XP9, SAMD3, RP3-417G15.1, RAX2, RPS26P47, NBPF17P, AGGF1P3, RP11-409K15.1, SSX3, IGHVII-23-1, IGHV1OR15-3, RP11-330L19.1,
ZSCAN16, SMIM11B, FAM197Y9, ST6GAL2, IFT56, CTD-2285G11.1, GPX6, LGALS9DP, ODAD4, HNRNPCP8, FOXI2, RP11-401E5.2, PPP1R1C, SACK1C, LGI1, C10orf143, RPS15P5, LA16C-431H6.6, MYL12AP1, CTD-3233P19.8, EIF3EP2, CHRNG, RPS24P6, AC009362.2, YBX1P1,
SSX13P, UBE2V1P1, CTD-2561J22.2, PAF1, MKRN3, RP11-271C24.3, YBX1P2, RP11-383G10.3, RP11-209M4.1, LRRC10, ZNF442, HLA-DPB1, FTLP2, EPHA8, RNF10, PLEKHG7, RP5-827C21.1, CTSE, RP11-307L3.2, CTD-2313J17.3, BTLA, RP11-548K12.1, RPS10P14, SLC6A16, ILKAP,
RP11-168J18.6, CEMIP2, KCNK10, TNIK, MYL12BP3, ZNF101P2, RPS10P5, HOATZ, AC010886.2, RP6-159A1.2, NR2E1, RP11-483G21.3, PRCD, PTMAP8, RIMS1, CXorf38, DAOA, GABRA1, KIAA0408, SRP54-AS1, RPL23AP66, PRDM5, CCR8, NANOGNB, MRPL27,
COQ10A, GABRA4, SPMAP2L, ZFP82, RP11-548K12.2, MTND6P3, THAP12P9, DNM1P46, MAS1, RP11-693N9.2, IDSP1, DRC5, RBMXP1, CACNA1B, RP3-375P9.2, C10orf53, ELP4, SMCO4, ISG20L2, CRLS1, HNRNPA3P2, ZNF492, PRDM11, SLC24A4, INSRR,
ZNF746, RAMACL, RPS28P7, MTCO1P28, NLE1, PNLIPRP1, FAM216B, RP11-212P7.1, SLITRK2, RSL24D1P1, RP1-130L23.1, AC110926.4, SPTA1, LPO, ESS2, RP3-509L4.3, SLC13A1, DCAKD, EEF1A1P22, RP11-182N22.7, DGKB, RPL29P19, RGPD3, GRIA4, KBTBD2,
SMG1P2, CD40LG, ASB18, RP11-24H1.1, RP11-760D2.13, GABRB2, ZNF519P3, RPS4XP7, KCNJ10, SEPTIN4, GAP43, HSP90AA5P, FAM27E2, HLA-J, SF3A3P1, ZNF849P, RP11-777J24.1, RPS26P4, IL13RA2, CYP3A43, ACYP2, RP11-389O22.5, NSL1, GGA3, CDK15,
ZNF729, RRP12, ZNF669, RP13-130D24.1, DUTP6, C20orf144, ZNF99, AUH, SGCA, DOK6, NAA30, TPT1P9, SHCBP1L, PPP4R3B, GUSBP3, AL049794.1, RP11-144L1.8, HSP90AA2P, DHODH, ZNF17, GS1-124K5.10, CDH8, SLC25A34, PUS1, PTCHD1,
EEF1A1P3, ST18, NLK, CFAP97D1, WSCD1, RPL31P52, NPIPB8, BCRP4, RP11-552E4.3, HLA-DRB8, RP5-1041C10.3, RP11-12A20.7, SPATA2P1, GAPDHP70, ADCY10P1, SERINC4, FKBP6, WNT9B, RPL3P7, ZNF208, TRIM51, MYL12BP1, ADAT2, DACT3, YBX1P5
